nhr-25 (Nuclear hormone receptor family member nhr-25) (part 2 of 2)
Caenorhabditis elegans, GTRD 18.06

Method: at least one ChIP-seq meta-cluster of the factor in the promoter, -1000 to +100 bp from the transcription start site

Bound genes, continued:
hrpf-2 hrpk-1 hrpu-1 hrpu-2 hsb-1 hsp-1 hsp-110 hsp-25 hsp-3 hsp-43 hsp-6 hsp-60 hsp-90 hsr-9 hst-2 hst-6 htz-1 hxk-2 hxk-3 hyl-2 hyls-1 icd-1 icd-2 icp-1 idh-1
idh-2 idhb-1 idhg-1 idpc-3 idpp-5 ifbp-1 ife-2 ifet-1 iff-2 ify-1 igdb-2 ikke-1 ile-2 ilkp-1 ilys-3 ima-1 ima-2 imb-1 imb-3 immp-1 immt-1 imp-2 imp-3 inf-1 ins-39
intk-1 ints-1 ints-11 ints-2 ints-4 ints-5 ints-8 ints-9 inx-12 inx-13 inx-5 ipla-2 ipla-6 ippk-1 irld-6 islo-1 isp-1 istr-1 isw-1 isy-1 ivns-1 JC8.17 jhdm-1 jmjc-1 jmjd-1.2
jmjd-4 jtr-1 jud-4 jun-1 K01A12.9 K01A12.t2 K01A12.t4 K01A12.t5 K01D12.9 K01G5.10 K01G5.11 K02A4.7 K02A6.3 K02C4.10 K02C4.2 K02C4.7 K02C4.8 K02C4.9 K02D10.4 K02D3.2 K02E7.t1 K02F3.2 K02G10.13 K02G10.14 K02G10.9
K03A1.4 K03A1.8 K03C7.11 K03C7.6 K03C7.8 K03H4.4 K04A8.16 K04C1.2 K04F10.1 K04F10.3 K04F10.7 K04G11.8 K04G2.7 K04G7.1 K05C4.7 K06A4.13 K06A4.t1 K06H7.2 K06H7.7 K07A9.5 K07B1.7 K07C10.2 K07C10.6 K07C10.t1 K07C5.11
K07C5.13 K07C5.3 K07D4.1 K07D4.2 K07E3.1 K07E3.4 K07F5.21 K07H8.14 K08B12.6 K08B5.7 K08B5.8 K08D12.3 K08E5.11 K08E5.8 K08F11.6 K08F11.7 K08F4.14 K08F4.3 K08F9.4 K08H2.7 K09E2.3 K09E9.4 K09E9.9 K09H9.8 K10B2.4
K10B3.5 K10B4.3 K10C3.10 K10D2.5 K10D6.20 K10D6.23 K10D6.3 K10D6.7 K10H10.11 K10H10.4 K11C4.6 K11D12.11 K11D2.1 K11D2.4 K11E4.7 K11E4.9 K11E4.t5 K11E4.t6 K11H12.12 K11H12.13 K11H12.8 K12G11.12 K12H4.5 kars-1 kbp-3
kbp-4 kel-8 kgb-1 kin-1 kin-10 kin-14 kin-20 kin-29 klc-1 kle-2 klf-1 klf-3 klp-13 klp-18 knl-1 knl-2 knl-3 krr-1 kup-1 kvs-3 kynu-1 lact-5 larp-1 larp-5 lbp-4
lbp-9 lec-4 lelo-4 lem-4 let-607 let-630 let-70 let-721 let-858 let-99 lev-9 lgc-21 lgg-1 lgg-2 lgg-3 lgl-1 lhgd-1 lias-1 lig-1 lig-4 lim-8 lin-13 lin-14 lin-15B lin-22
lin-23 lin-28 lin-29 lin-35 lin-36 lin-38 lin-39 lin-40 lin-42 lin-45 lin-46 lin-49 lin-53 lin-54 lin-66 lin-7 lin-9 linc-100 linc-105 linc-107 linc-108 linc-109 linc-118 linc-127 linc-143
linc-153 linc-156 linc-167 linc-2 linc-21 linc-27 linc-28 linc-33 linc-43 linc-54 linc-60 linc-78 linc-84 linc-90 linc-91 linc-92 lips-3 lir-2 lis-1 lit-1 LLC1.120 lmd-2 lmtr-3 lnp-1 lpd-7
lpd-9 lpr-3 lpr-4 lpr-5 lpr-6 lrk-1 lron-10 lron-8 lrpr-1 lsm-1 lsm-5 lsm-6 lsm-7 lst-5 lst-6 lsy-2 ltd-1 M01B12.4 M01E5.3 M01E5.t1 M02D8.3 M02F4.t1 M02F4.t2 M03C11.3 M03D4.78
M03F4.6 M04F3.4 M106.6 M117.12 M117.3 M142.5 M163.11 M163.12 M163.13 M163.15 M163.17 M163.19 M163.20 M163.t2 M195.2 M28.13 M60.4 M60.6 M7.15 M79.15 M88.10 maa-1 mab-10 mab-20 mab-7
madd-3 madf-11 madf-2 mafr-1 mak-2 malt-1 manf-1 mans-1 mans-3 maph-1.1 marb-1 mars-1 mask-1 mat-1 math-33 mbk-1 mboa-2 mboa-7 mca-2 mce-1 mcm-10 mcm-2 mcm-3 mcm-3AP mcm-4
mcm-6 mcm-7 mcrs-1 mcu-1 mdf-1 mdf-2 mdh-1 mdh-2 mdl-1 mdt-1.2 mdt-18 mdt-19 mdt-22 mdt-6 mdt-9 mec-17 mecr-1 meic-1 mel-26 memb-1 mes-2 mes-3 mes-6 met-1 metl-1
metr-1 mev-1 mex-1 mff-2 mfsd-11 mfsd-13.1 mgrn-1 mib-1 mics-1 micu-1 mif-2 mif-3 mif-4 mig-15 mig-22 mig-38 mig-5 mir-1831 mir-228 mir-229 mir-230 mir-253 mir-353 mir-354 mir-42
mir-43 mir-44 mir-47 mir-48 mir-4929 mir-4936 mir-4937 mir-52 mir-53 mir-54 mir-55 mir-5547 mir-5549 mir-5551 mir-5595 mir-56 mir-57 mir-58.1 mir-64 mir-65 mir-66 mir-73 mir-74 mir-788 mir-79
mir-8186.2 mir-8196.1 mir-8201 mir-84 mir-90 misc-1 miz-1 mlk-1 mlt-7 mlt-9 mma-1 mmcm-1 mnk-1 moag-4 mog-3 mog-4 mogs-1 mom-1 mpdu-1 mpk-2 mppb-1 mpst-7 mpz-5 mrck-1 mre-11
mrg-1 mrp-2 mrpl-12 mrpl-15 mrpl-17 mrpl-18 mrpl-23 mrpl-28 mrpl-37 mrpl-40 mrpl-45 mrpl-47 mrpl-49 mrpl-55 mrpr-1 mrps-16 mrps-17 mrps-21 mrps-25 mrps-28 mrps-35 mrps-7 mrt-2 msp-52 mstr-1
mtcu-2 mtm-3 mtm-5 mtss-1 mtx-1 mut-15 mut-16 mvk-1 myrf-1 myrf-2 nac-1 nap-1 nas-13 nas-29 nas-36 nas-38 nas-4 nasp-2 natc-1 nbet-1 ncbp-1 ncl-1 ndab-2 ndc-80 ndk-1
ndua-8 ndub-3 ndub-7 ndub-8 nduc-2 nduf-11 nduf-2.2 nduf-9 ndus-8 nduv-3 ndx-6 nep-26 nfi-1 nfm-1 nfx-1 nfya-1 nfyc-1 ngat-1 nhl-2 nhr-104 nhr-105 nhr-114 nhr-116 nhr-119 nhr-132
nhr-135 nhr-141 nhr-142 nhr-152 nhr-155 nhr-168 nhr-175 nhr-177 nhr-178 nhr-19 nhr-191 nhr-201 nhr-21 nhr-228 nhr-237 nhr-25 nhr-255 nhr-256 nhr-258 nhr-28 nhr-32 nhr-34 nhr-35 nhr-40 nhr-43
nhr-44 nhr-46 nhr-47 nhr-48 nhr-49 nhr-50 nhr-57 nhr-58 nhr-60 nhr-68 nhr-80 nhr-85 nhr-87 nhr-88 nhr-91 nhr-94 nhr-97 nhx-5 nifk-1 nipi-3 nlp-24 nlp-27 nlp-29 nlp-31 nlp-34
nmad-1 nmat-2 nmt-1 noah-1 nog-1 nol-10 nol-56 nol-58 nola-3 nos-3 nosr-1 npp-10 npp-12 npp-13 npp-14 npp-15 npp-18 npp-19 npp-20 npp-3 npp-6 npp-7 npp-8 npp-9 npr-41
nra-2 nrde-2 nrde-4 nrfl-1 nsf-1 nspc-17 nspe-5 nspe-8 nssp-60 nssp-71 nstp-10 nte-1 ntl-11 ntl-2.1 ntl-2.2 nuaf-1 nucb-1 nucl-1 nuo-1 nuo-2 nurf-1 nxt-1 oac-40 oac-46 oac-51
oatr-1 obr-4 oga-1 ogt-1 ora-1 orc-3 orc-5 osta-3 ostd-1 otub-2 pab-1 pab-2 pabp-2 pac-1 pafo-1 pah-1 pak-2 pals-22 pals-31 panl-3 par-2 par-3 par-5 pas-1 pas-4
pas-7 pash-1 pat-12 patr-1 pbrm-1 pbs-1 pbs-3 pbs-7 pcaf-1 pcbd-1 pcca-1 pcf-11 pch-2 pck-2 pcmd-1 pcn-1 pcrg-1 pde-12 pdhk-2 pdi-1 pdi-2 pdi-3 pdi-6 pdp-1 pdr-1
pdtf-1 peb-1 penr-1 pept-2 perm-3 pes-5 pes-9 pfd-1 pfd-3 pfd-5 pfd-6 pgm-2 pgph-3 phaf-1 phb-1 phb-2 phdh-1 phf-14 phf-34 phip-1 phka-1 phm-2 picd-1 pid-3 pie-1
pifk-1A pifk-1B pig-1 pigb-1 pigm-1 piit-1 piki-1 pinn-1 pir-2 pix-1 pkc-3 pkg-2 pkhm-2 pld-1 plin-1 plk-2 plp-2 plrg-1 pmk-2 pmp-2 pmp-3 pms-2 pmt-2 pod-2 pola-1
pold-1 pole-1 polh-1 popl-1 ppcd-1 ppfr-1 pph-4.1 ppk-3 ppm-1.A ppm-2 pptr-2 pqbp-1.1 pqbp-1.2 pqn-20 pqn-21 pqn-27 pqn-37 pqn-51 pqn-59 pqn-70 pqn-71 pqn-72 pqn-80 pqn-87 praf-3
prcc-1 prel-3 pri-1 pri-2 prmn-1 prmt-5 pro-1 pro-3 prp-19 prp-31 prp-40 prp-8 prpf-4 prx-1 prx-19 psf-1 ptp-1 ptpn-22 ptps-1 ptr-11 ptr-12 ptr-2 ptr-6 ptrn-1 puf-12
puf-9 pugs-9 pus-1 qua-1 R01B10.7 R01E6.19 R01H5.2 R01H5.t1 R02D5.16 R02D5.17 R02D5.20 R02E12.t1 R02E4.3 R02F2.1 R03A10.11 R03E9.7 R03G5.6 R03G8.4 R04A9.t1 R04B3.1 R04D3.t2 R04D3.t3 R04E5.13 R04E5.14 R04E5.9
R04E5.t2 R04E5.t3 R04F11.2 R04F11.5 R04F11.t1 R05D3.9 R05D7.2 R05F9.14 R05G6.5 R05H11.2 R05H11.4 R05H5.3 R06C1.10 R06C1.4 R06C1.8 R07E3.4 R07E4.3 R07E4.5 R07E5.16 R08C7.11 R08C7.16 R08E3.6 R08E3.9 R08E5.1 R09E10.13
R09E12.9 R107.5 R10E11.10 R10E11.6 R10E11.9 R10E4.1 R10E4.9 R11.3 R11.t1 R11.t2 R11.t3 R119.3 R119.5 R11A5.6 R11E3.1 R11H6.2 R11H6.5 R12B2.12 R12B2.7 R12C12.10 R12C12.13 R12C12.5 R12C12.6 R12C12.8 R12E2.13
R12E2.17 R12E2.18 R13A5.16 R13G10.5 R13H4.11 R13H4.13 R144.16 R151.11 R151.12 R160.11 R166.10 R166.2 R186.3 R186.8 R186.9 R53.11 R53.4 R53.9 R74.2 R90.12 rab-11.1 rab-18 rab-30 rab-5 rab-7
rabi-1 rad-23 rad-51 rad-54.L2 rae-1 ragc-1 ran-1 ran-3 ran-4 ran-5 rbc-2 rbd-1 rbg-1 rbg-2 rbg-3 rbm-25 rbm-26 rbm-3.1 rbm-3.2 rbm-39 rbm-5 rbm-7 rbx-1 rbx-2 rcat-1
rcor-1 rde-10 rde-2 rde-3 rde-4 rde-8 reps-1 rfc-1 rfc-4 rfip-1 rfp-1 rft-2 rga-1 rga-8 rgs-5 rheb-1 rhy-1 rib-2 rilp-1 riok-2 rips-1 rme-1 rme-4 rml-5 rncs-1
rnf-1 rnf-121 rnh-2 rnp-6 rnr-1 rocf-1 rom-4 romo-1 rpa-2 rpac-19 rpb-10 rpb-11 rpb-12 rpb-3 rpb-7 rpl-10a rpl-10L rpl-11.2 rpl-12 rpl-13 rpl-14 rpl-15 rpl-17 rpl-18 rpl-18A
rpl-19 rpl-21 rpl-22 rpl-23 rpl-23A.2 rpl-24 rpl-27A rpl-28 rpl-29 rpl-3 rpl-30 rpl-31 rpl-32 rpl-35 rpl-35A rpl-36 rpl-36A rpl-37.1 rpl-37A rpl-38 rpl-39 rpl-4 rpl-41.2 rpl-5 rpl-6
rpl-7 rpl-7A rpl-8 rpl-9 rplp-2.1 rpn-11 rpn-12 rpn-2 rpn-3 rpn-5 rpn-9 rpoa-1 rpoa-12 rpr-1 rps-10 rps-11 rps-12 rps-13 rps-14 rps-15 rps-15A rps-17 rps-18 rps-19 rps-20
rps-21 rps-23 rps-24 rps-26 rps-27 rps-27A rps-28 rps-29 rps-3 rps-3A rps-4 rps-5 rps-6 rps-8 rps-9 rpsa-1 rpt-1 rpt-2 rpt-3 rpt-4 rrf-3 rsa-2 rsd-3 rsl-24D1 rsp-1
rsp-2 rsp-3 rsp-5 rsp-6 rsp-7 rsp-8 rsr-1 rsu-1 rtcb-1 rte-1 ruvb-1 ruvb-2 sac-2 san-1 sao-1 sap-140 sar-1 sas-4 sas-5 sas-6 sax-1 sax-2 scav-2 scc-1 scc-2
sco-1 scpl-3 scpr-1 scyl-1 sdc-1 sdc-2 sdha-1 sdhd-1 sdz-35 sec-15 sec-16A.1 sec-16A.2 sec-22 sec-24.1 sec-3 sec-31 sec-61.A sec-61.B sec-61.G sec-62 seip-1 sel-10 sel-2 sel-5 selt-1.1
sem-5 serp-1.1 serr-1 set-10 set-16 set-2 set-21 set-26 set-4 sftb-1 sftd-3 sgt-1 shc-1 simr-1 sin-3 sip-1 sir-2.1 sir-2.2 ska-1 ska-3 skpo-2 skpo-3 slc-25A42 slc-25A51 slc-36.5
slcr-46.3 sld-2 slmp-1 slrp-1 sls-2.1 sls-2.13 sls-2.14 sls-2.15 sls-2.16 sls-2.17 sls-2.18 sls-2.19 sls-2.2 sls-2.4 sls-2.5 sls-2.6 sls-2.7 sls-2.8 sls-2.9 sluh-7 sly-1 sma-2 sma-9 smc-3 smc-4
smc-5 smc-6 smcl-1 smcr-8 smg-8 smgl-2 smk-1 smp-1 smr-1 sms-2 sms-3 smu-1 smu-2 smy-2 smy-3 smy-4 sna-3 snap-1 snb-1 snf-12 snpc-3.4 snr-2 snr-3 snr-4 snrp-3
snrp-40.1 snt-2 snu-13 snu-66 snx-1 soc-2 soc-3 sod-2 sod-4 somi-1 sop-2 sop-3 sor-3 spas-1 spat-1 spat-2 spat-3 spc-1 spcs-2 spd-1 spd-5 spe-39 spe-46 spe-48 spg-7
spgt-1 spig-15 spig-17 spig-18 spin-4 spk-1 spn-4 spot-1 spr-1 spr-2 sptf-3 sptl-3 sqd-1 sqrd-1 sqv-3 srd-6 srdh-1 srh-16 srh-17 srh-18 srh-2 srh-46 srh-76 srh-89 srh-99
sri-5 srlf-34 srlf-7 srp-7 srpa-68 srpr-1.1 srpr-1.2 srpr-2.2 srr-10 srt-18 sru-35 srv-7 srw-145 srx-21 srx-89 srz-97 ssb-1 ssup-72 sta-2 stau-1 sti-1 sto-4 str-176 sucl-1 suco-1
suf-1 sul-3 suox-1 sup-17 sup-35 sup-39 sup-6 supr-1 sur-2 swp-1 sws-1 swsn-2.2 swsn-3 swsn-6 swsn-7 swt-5 syf-2 sym-1 sym-2 sym-3 sym-4 sys-1 syx-18 syx-5 szy-20
T01B4.4 T01B4.8 T01B4.t4 T01B7.5 T01C3.11 T01C3.13 T01C8.2 T01C8.9 T01D1.4 T01D1.8 T01D3.3 T01D3.9 T02E1.2 T02E1.9 T03F6.6 T03F7.14 T03F7.8 T03G6.5 T03G6.6 T04A8.8 T04C10.7 T04C10.8 T04C12.11 T04C12.14 T04C12.15
T04C12.18 T04C12.21 T04C12.24 T04F8.13 T04F8.2 T04G9.4 T05A6.10 T05A6.15 T05A8.9 T06A4.3 T06C12.16 T06D8.10 T06D8.11 T06D8.15 T06D8.17 T06D8.9 T06E8.6 T06G6.13 T06G6.15 T06G6.6 T06H11.17 T06H11.18 T06H11.t2 T07A5.1 T07A9.12
T07A9.15 T07D1.11 T07D3.12 T07E3.4 T07F10.10 T07F10.3 T07F12.1 T07H6.t1 T07H6.t2 T08B2.13 T08B2.t1 T08B6.64 T09A5.17 T09B4.21 T09B4.5 T09B4.t1 T09B4.t2 T09F3.2 T09F3.4 T09F3.6 T10B10.t1 T10B10.t2 T10B5.12 T10B5.13 T10B5.3
T10B5.4 T10B9.11 T10B9.12 T10E10.11 T10E9.2 T10E9.8 T10G3.3 T11G6.4 T12E12.44 T12G3.11 T13C5.6 T13E5.1 T13G4.4 T13H2.9 T14B1.1 T14B4.10 T14B4.3 T14B4.5 T14F9.12 T14F9.14 T14G11.1 T14G8.3 T16G1.18 T16G1.9 T18D3.1
T18D3.9 T18D3.t1 T19A6.1 T19B4.8 T19C3.11 T19C4.24 T19E7.25 T19E7.26 T19E7.29 T19F4.7 T19H12.2 T19H5.4 T20B12.3 T20B3.1 T20D4.13 T20F10.2 T20F7.1 T21B4.18 T21B4.19 T21B4.t1 T21C12.9 T21D12.7 T21E3.2 T21G5.8 T21H3.5
T21H3.6 T22A3.11 T22A3.t1 T22B7.14 T22B7.16 T22B7.20 T22B7.7 T22C1.11 T22C1.12 T22C1.17 T22C8.6 T22D1.17 T22E5.6 T23B12.6 T23F1.8 T23F1.9 T23F1.t1 T23F1.t2 T23F11.10 T23F11.9 T23F2.5 T23F6.3 T23H2.3 T23H4.t1 T24A11.7
T24A11.8 T24B8.12 T24B8.22 T24B8.4 T24B8.7 T24D1.6 T24D11.2 T24D11.3 T24D11.6 T24D11.7 T24D3.2 T24D8.11 T24D8.14 T24F1.8 T24G10.2 T24H10.1 T24H10.11 T25C12.8 T25F10.10 T25F10.3 T25G12.3 T26A5.10 T26A8.6 T26C11.t1 T26E3.4
T26G10.1 T27A3.12 T27A3.9 T27A8.8 T27D12.10 T27D12.8 T27E9.2 T27F7.8 T28B11.1 T28B11.12 T28B11.13 T28B11.14 T28B11.15 T28B11.17 T28B11.18 T28B11.21 T28B11.22 T28B11.6 T28B11.9 T28B8.1 T28C6.8 T28F2.2 T28F4.1 T28F4.4 taf-10
taf-11.1 taf-11.3 taf-12 taf-3 taf-4 tag-124 tag-280 tag-281 tag-297 tag-322 tag-325 tag-340 tag-342 tag-353 tag-65 tag-77 tank-1 tap-1 tasp-1 tatn-1 tba-2 tbb-1 tbc-11 tbc-14 tbc-2
tbc-6 tbcd-1 tbg-1 tcer-1 tdo-2 tdpt-1 teg-1 tent-5 tep-1 tfg-1 tgn-38 tgs-1 thoc-5 thoc-7 thum-1 tiar-1 tiar-2 tif-1A tim-1 timm-17B.1 timm-23 tin-13 tin-9.1 tin-9.2 tipn-1
tir-1 tlp-1 tmbi-4 tmed-10 tmem-107 tmem-131 tofu-1 tofu-6 toh-1 tom-1 tomm-20 top-2 tos-1 tost-1 tpa-1 tra-4 tram-1 trap-1 trap-2 trap-3 trap-4 tre-1 trm-1 trm-2A trpp-9
trr-1 try-4 try-5 tsn-1 tsp-15 tsp-21 tsr-2 ttb-1 ttc-17 ttc-36 ttc-4 ttc-5 ttc-7 tth-1 ttll-5 ttr-15 ttr-18 ttr-2 ttr-3 ttr-59 tts-1 tub-2 tufm-1 twf-2 twk-13
twk-5 txbp-3 txdc-12.1 txdc-12.2 txdc-9 txt-5 uba-1 uba-2 ubc-12 ubc-25 ubc-3 ubc-6 ubc-7 ubc-9 ubh-4 ubl-5 ubq-2 ubql-1 ubr-4 ubr-5 ubxn-1 ubxn-2 ubxn-3 ucr-1 ucr-2.1
ucr-2.2 uev-1 ufbp-1 ufd-2 ufd-3 uggt-1 ugt-11 ugt-12 ugt-13 ugt-58 ugt-63 ugt-9 ugtp-1 ulp-2 umps-1 unc-108 unc-112 unc-115 unc-119 unc-14 unc-16 unc-23 unc-40 unc-73 unc-84
unc-85 uncp-18 uri-1 urm-1 usp-14 usp-3 usp-39 usp-4 usp-48 usp28 utp-20 vab-10 vab-19 vbh-1 vdac-1 vem-1 VF15C11L.1 vgln-1 vha-1 vha-12 vha-13 vha-14 vha-15 vha-16 vha-3
vha-8 vha-9 vhp-1 vig-1 vnut-1 vpr-1 vps-2 vps-24 vps-25 vps-28 vps-32.1 vps-35 vps-37 vps-4 vps-51 vps-60 vps-72 vtip-1 W01A8.2 W01C8.13 W01C8.5 W01C9.6 W01D2.3 W01D2.9 W01G7.4
W01H2.11 W02D9.2 W02F12.4 W02G9.7 W02G9.t2 W02H3.t1 W02H5.11 W02H5.17 W02H5.2 W03A5.2 W03C9.11 W03C9.5 W03C9.t1 W03F8.4 W03G11.16 W03G11.4 W03G11.t1 W03H9.2 W04A8.1 W04A8.2 W04C9.2 W04C9.4 W04C9.6 W04D2.14 W04D2.4
W04D2.7 W04G3.15 W04H10.1 W04H10.6 W05B2.8 W05B5.1 W05H7.1 W06B11.7 W06B11.9 W06D4.3 W06H8.12 W06H8.15 W06H8.17 W06H8.5 W06H8.6 W08E12.7 W08E3.4 W08F4.18 W08G11.6 W09B6.4 W09C5.15 W09D6.t1 W09D6.t2 W09G10.t1 W09G10.t3
W09G12.10 W10C8.4 W10G11.23 wac-1.1 wapl-1 WBGene00014038 WBGene00015973 WBGene00016041 WBGene00021803 WBGene00195249 wbp-4 wdr-23 wdr-46 wdr-48 wdr-5.3 wee-1.3 wht-3 wht-7 wip-1 wrm-1 wrt-3 wshc-2 wts-1 wve-1 wwp-1
xbp-1 xbx-6 xnd-1 xnp-1 xpa-1 xpo-3 Y104H12A.t1 Y105C5A.1268 Y105C5A.1272 Y105C5A.8 Y105E8A.20 Y105E8B.7 Y106G6A.6 Y106G6A.7 Y106G6A.9 Y106G6D.8 Y106G6E.7 Y106G6H.16 Y111B2A.12 Y111B2A.32 Y111B2A.33 Y111B2A.34 Y119C1A.1 Y119C1B.10 Y119D3B.12
Y11D7A.3 Y15E3A.13 Y15E3A.15 Y15E3A.8 Y15E3A.9 Y17D7C.3 Y17G7A.2 Y17G7A.4 Y17G7B.18 Y17G7B.25 Y17G9B.5 Y18D10A.3 Y18D10A.4 Y18H1A.16 Y18H1A.9 Y22D7AL.10 Y22D7AL.17 Y22D7AL.6 Y22D7AL.t4 Y23H5A.9 Y23H5B.10 Y23H5B.7 Y24D9A.10 Y24D9A.6 Y24D9A.9
Y24F12A.1 Y25C1A.8 Y2H9A.4 Y32G9A.13 Y32G9A.2 Y32H12A.8 Y34B4A.15 Y34B4A.7 Y34D9A.3 Y37A1B.332 Y37A1B.333 Y37A1B.336 Y37A1B.337 Y37B11A.3 Y37E11AM.2 Y37E3.20 Y37E3.21 Y37E3.22 Y37E3.27 Y37E3.29 Y38A10A.10 Y38A10A.8 Y38C1AA.16 Y38C1BA.1 Y38E10A.22
Y38E10A.24 Y38E10A.28 Y38E10A.30 Y38E10A.33 Y38E10A.t1 Y38F2AL.10 Y38F2AL.12 Y38F2AL.8 Y38F2AR.14 Y38F2AR.16 Y39A1A.21 Y39A1A.22 Y39A1A.28 Y39A1A.29 Y39A1A.t1 Y39B6A.13 Y39B6A.37 Y39B6A.43 Y39B6A.70 Y39B6A.74 Y39B6A.t9 Y39E4B.6 Y39G10AR.24 Y39G10AR.26 Y39G10AR.9
Y39G8B.2 Y40B1A.5 Y41C4A.11 Y41C4A.23 Y41C4A.9 Y41D4A.4 Y41D4A.6 Y41D4B.4 Y41E3.1 Y41E3.459 Y42A5A.1 Y42A5A.10 Y42A5A.11 Y42G9A.3 Y42H9B.9 Y43F8B.2 Y43F8C.22 Y43F8C.3 Y43F8C.t6 Y45F10D.14 Y45F10D.7 Y45F3A.1 Y45G12B.2 Y46E12BL.2 Y46E12BL.9
Y47D3A.1 Y47D3A.32 Y47D7A.13 Y47D9A.1 Y47G6A.14 Y47G6A.21 Y47H9C.14 Y47H9C.8 Y48A6B.3 Y48A6C.4 Y48B6A.21 Y48C3A.20 Y48C3A.25 Y48G8AL.13 Y48G8AL.17 Y48G8AL.18 Y48G8AL.19 Y49F6B.2 Y49F6B.8 Y50D4C.5 Y50E8A.20 Y51A2D.30 Y51H4A.939 Y51H7C.7 Y52B11A.19
Y53C12B.1 Y53C12B.7 Y53C12B.8 Y53F4B.11 Y53F4B.47 Y53F4B.48 Y53F4B.9 Y53G8AM.8 Y53G8B.2 Y53G8B.t4 Y53G8B.t5 Y54E10A.10 Y54E10BR.2 Y54E5B.6 Y54G11A.17 Y54G11A.2 Y54G11A.7 Y54G2A.11 Y54G2A.67 Y55B1BL.1 Y55F3AM.13 Y55F3AR.2 Y55F3BR.17 Y55F3BR.9 Y57A10A.38
Y57A10A.41 Y57E12AL.1 Y57E12AL.6 Y57G11C.1135 Y57G11C.1136 Y57G11C.3 Y57G11C.5 Y59A8B.24 Y59C2A.3 Y59E9AL.36 Y61A9LA.10 Y62E10A.13 Y62E10A.19 Y62E10A.20 Y62F5A.12 Y65A5A.25 Y65A5A.27 Y65A5A.t1 Y65A5A.t2 Y65B4BL.1 Y65B4BL.11 Y65B4BR.10 Y66A7AL.4 Y66A7AL.7 Y66A7AL.8
Y66A7AL.9 Y66D12A.26 Y66D12A.28 Y66D12A.29 Y67A10A.14 Y67A10A.343 Y67D2.2 Y67D8A.6 Y67D8A.7 Y67H2A.2 Y69A2AR.16 Y69E1A.15 Y6D1A.2 Y70D2A.4 Y71A12B.30 Y71A12B.31 Y71F9AL.19 Y71F9AL.21 Y71F9AL.9 Y71F9AM.7 Y71F9AR.9 Y71F9B.1 Y71F9B.20 Y71G10AR.5 Y71G12B.13
Y71G12B.30 Y71G12B.35 Y71H2AM.20 Y71H2AM.3 Y71H2AM.6 Y71H9A.9 Y73B3A.23 Y73B6BL.273 Y73B6BL.283 Y73B6BL.29 Y73B6BL.t1 Y73C8B.1 Y73C8B.2 Y73C8B.5 Y73E7A.1 Y73F8A.1160 Y73F8A.1162 Y74C9A.6 Y75B12B.11 Y75B12B.12 Y75B12B.16 Y75B8A.18 Y75B8A.19 Y75B8A.23 Y75B8A.31
Y76A2B.10 Y77E11A.7 Y79H2A.13 Y79H2A.14 Y7A9A.79 Y7A9D.62 Y7A9D.63 Y7A9D.64 Y7A9D.65 Y7A9D.t1 Y81G3A.1 Y82E9BR.27 Y82E9BR.3 Y82E9BR.30 Y87G2A.1 Y87G2A.18 Y92H12A.8 Y92H12A.t1 Y94H6A.3 Y94H6A.5 Y97E10AR.1 Y97E10C.t1 Y9C9A.111 yap-1 yju-2
ymel-1 zak-1 ZC13.1 ZC190.14 ZC204.14 ZC21.10 ZC239.6 ZC247.1 ZC328.5 ZC477.3 ZC506.1 ZC8.6 zen-4 zfp-1 zfp-3 zip-1 zip-2 zip-4 zipt-13 zipt-9 ZK1010.10 ZK1067.10 ZK1067.t1 ZK112.14 ZK1127.5
ZK1127.6 ZK1193.8 ZK1290.14 ZK1290.20 ZK1290.22 ZK1290.5 ZK1307.1 ZK1307.2 ZK1307.3 ZK1321.1 ZK1321.4 ZK154.1 ZK154.4 ZK154.5 ZK154.6 ZK154.t3 ZK154.t4 ZK154.t5 ZK20.10 ZK265.11 ZK287.11 ZK287.7 ZK377.13 ZK470.2 ZK484.10
ZK484.9 ZK525.5 ZK525.8 ZK546.18 ZK593.3 ZK6.8 ZK622.4 ZK622.8 ZK622.t1 ZK637.14 ZK669.5 ZK669.9 ZK673.2 ZK678.11 ZK678.t1 ZK678.t2 ZK678.t5 ZK688.10 ZK688.5 ZK688.7 ZK697.16 ZK792.10 ZK795.2 ZK795.3 ZK822.10
ZK822.9 ZK822.t1 ZK829.13 ZK829.7 ZK858.6 ZK899.10 ZK899.9 ZK899.t1 ZK909.3 ZK930.13 ZK945.12 ZK945.13 ZK970.10 ZK970.11 ZK973.24 ZK973.8 ZK994.7 ZK994.t2 zmp-6 zoo-1 ztf-27 ztf-7 ztf-9 zwl-1 zyg-11
